Organism: Homo sapiens
Source: miEAA, miRWalk GO mature

microRNAs (93):
- hsa-miR-29b-3p
- hsa-miR-296-3p
- hsa-miR-744-5p
- hsa-let-7e-5p
- hsa-miR-181a-5p
- hsa-miR-26a-5p
- hsa-miR-23a-3p
- hsa-miR-454-3p
- hsa-miR-106a-5p
- hsa-let-7a-5p
- hsa-miR-221-3p
- hsa-miR-500a-3p
- hsa-miR-26b-5p
- hsa-let-7d-5p
- hsa-miR-92a-3p
- hsa-miR-375-3p
- hsa-miR-93-3p
- hsa-miR-19a-3p
- hsa-miR-335-5p
- hsa-miR-423-3p
- hsa-miR-361-5p
- hsa-miR-192-5p
- hsa-miR-18a-3p
- hsa-miR-10a-5p
- hsa-miR-155-5p
- hsa-miR-16-5p
- hsa-miR-125b-5p
- hsa-miR-615-3p
- hsa-miR-324-5p
- hsa-miR-122-5p
- hsa-miR-320c
- hsa-miR-941
- hsa-miR-488-3p
- hsa-miR-331-3p
- hsa-miR-1229-3p
- hsa-miR-27b-3p
- hsa-miR-193b-3p
- hsa-miR-422a
- hsa-miR-148b-3p
- hsa-miR-133a-3p
- hsa-let-7i-5p
- hsa-miR-488-5p
- hsa-miR-20a-5p
- hsa-miR-218-5p
- hsa-miR-29a-3p
- hsa-miR-877-5p
- hsa-miR-149-5p
- hsa-miR-877-3p
- hsa-miR-103a-3p
- hsa-miR-9-5p
- hsa-miR-186-5p
- hsa-miR-130b-3p
- hsa-miR-125a-3p
- hsa-miR-340-5p
- hsa-miR-30c-5p
- hsa-miR-24-3p
- hsa-miR-17-5p
- hsa-miR-148a-3p
- hsa-miR-320a-3p
- hsa-miR-320b
- hsa-miR-210-3p
- hsa-miR-15b-5p
- hsa-miR-185-5p
- hsa-miR-132-3p
- hsa-miR-215-5p
- hsa-miR-30a-5p
- hsa-miR-93-5p
- hsa-miR-425-5p
- hsa-let-7f-5p
- hsa-miR-1-3p
- hsa-miR-140-3p
- hsa-miR-1260b
- hsa-miR-98-5p
- hsa-miR-324-3p
- hsa-miR-124-3p
- hsa-miR-21-5p
- hsa-miR-23b-3p
- hsa-miR-19b-3p
- hsa-miR-34a-5p
- hsa-miR-31-5p
- hsa-miR-1301-3p
- hsa-miR-374b-5p
- hsa-let-7b-5p
- hsa-miR-197-3p
- hsa-miR-183-5p
- hsa-miR-484
- hsa-miR-455-3p
- hsa-miR-222-3p
- hsa-miR-671-5p
- hsa-miR-107
- hsa-miR-92b-3p
- hsa-miR-328-3p
- hsa-miR-99a-5p

microRNA set: GO0005506 iron ion binding
